regulation of cytokinesis (GO:0032465)
Danio rerio, FishEnrichr library GO Biological Process GeneRIF Predicted zscore

Set type: genes predicted for the term from their co-expression with genes already linked to it

Genes (92):
- ctnna1 (catenin alpha 1)
- cdt1 (chromatin licensing and DNA replication factor 1)
- ctnnb2 (catenin, beta 2)
- nanog (nanog homeobox)
- cnpy1 (canopy FGF signaling regulator 1)
- sox19b (SRY-box transcription factor 19b)
- ippk (inositol-pentakisphosphate 2-kinase)
- sass6 (SAS-6 centriolar assembly protein)
- cdh1 (cadherin 1, type 1, E-cadherin (epithelial))
- tmprss4a (transmembrane serine protease 4a)
- ctsba (cathepsin Ba)
- lmo7b (LIM domain 7b)
- cyp11a1.1 (cytochrome P450 family 11 subfamily A member 1, tandem duplicate 1)
- slc16a3b (solute carrier family 16 member 3b)
- mthfd1b (methylenetetrahydrofolate dehydrogenase (NADP+ dependent) 1b)
- spns1 (SPNS lysolipid transporter 1, lysophospholipid)
- plk1 (polo-like kinase 1 (Drosophila))
- dnmt1 (DNA methyltransferase 1)
- buc (bucky ball)
- racgap1 (Rac GTPase activating protein 1)
- hells (helicase, lymphoid specific)
- ttk (ttk protein kinase)
- dtl (denticleless E3 ubiquitin protein ligase adapter)
- micall2b (mical-like 2b)
- unga (uracil DNA glycosylase a)
- smad5 (SMAD family member 5)
- pard6gb (par-6 family cell polarity regulator gamma b)
- ube2ib (ubiquitin-conjugating enzyme E2Ib)
- smad2 (SMAD family member 2)
- uhrf1 (ubiquitin-like with PHD and ring finger domains 1)
- rarab (retinoic acid receptor, alpha b)
- rbpja (recombination signal binding protein for immunoglobulin kappa J region a)
- cnp (2',3'-cyclic nucleotide 3' phosphodiesterase)
- lnx2b (ligand of numb-protein X 2b)
- ccnb1 (cyclin B1)
- gspt1l (G1 to S phase transition 1, like)
- axin1 (axin 1)
- ajuba (ajuba LIM protein)
- jmjd6 (jumonji domain containing 6, arginine demethylase and lysine hydroxylase)
- aspm (assembly factor for spindle microtubules)
- mylipa (myosin regulatory light chain interacting protein a)
- pak4 (p21 protein (Cdc42/Rac)-activated kinase 4)
- eomesa (eomesodermin homolog a)
- slc25a25a (solute carrier family 25 member 25a)
- caprin2 (caprin family member 2)
- anln (anillin, actin binding protein)
- top2a (DNA topoisomerase II alpha)
- chd8 (chromodomain helicase DNA binding protein 8)
- ddx39ab (DExD-box helicase 39Ab)
- smyd5 (SMYD family member 5)
- mkks (MKKS centrosomal shuttling protein)
- epcam (epithelial cell adhesion molecule)
- rac1a (Rac family small GTPase 1a)
- avd (avidin)
- kif11 (kinesin family member 11)
- mid1ip1l (MID1 interacting protein 1, like)
- esco2 (establishment of sister chromatid cohesion N-acetyltransferase 2)
- asz1 (ankyrin repeat, SAM and basic leucine zipper domain containing 1)
- gdf3 (growth differentiation factor 3)
- aurka (aurora kinase A)
- irag2 (inositol 1,4,5-triphosphate receptor associated 2)
- cdk2 (cyclin dependent kinase 2)
- gdf9 (growth differentiation factor 9)
- brca2 (BRCA2 DNA repair associated)
- bmp15 (bone morphogenetic protein 15)
- ccnb2 (cyclin B2)
- llgl1 (LLGL scribble cell polarity complex component 1)
- ncapd2 (non-SMC condensin I complex, subunit D2)
- ccne1 (cyclin E1)
- selenoh (selenoprotein H)
- ror2 (receptor tyrosine kinase-like orphan receptor 2)
- tbp (TATA box binding protein)
- ssrp1a (structure specific recognition protein 1a)
- bace2 (beta-secretase 2)
- tjp3 (tight junction protein 3)
- micall2a (mical-like 2a)
- ahctf1 (AT-hook containing transcription factor 1)
- ca15b (carbonic anhydrase 15b)
- tnpo2a (transportin 2a)
- plxnb2a.1 (plexin b2a, tandem duplicate 1)
- epb41l5 (erythrocyte membrane protein band 4.1 like 5)
- prmt6 (protein arginine methyltransferase 6)
- cdc25b (cell division cycle 25B)
- elavl2 (ELAV like RNA binding protein 2)
- aurkb (aurora kinase B)
- myh9a (myosin, heavy chain 9a, non-muscle)
- desi2 (desumoylating isopeptidase 2)
- cnot8 (CCR4-NOT transcription complex, subunit 8)
- bmb (brambleberry)
- hcfc1a (host cell factor C1a)
- ncaph (non-SMC condensin I complex, subunit H)
- hmmr (hyaluronan mediated motility receptor)
